Organism: Sus scrofa
Source: Gene Ontology annotations
Aspect: biological process
Evidence codes: IEA electronic annotation

Genes annotated directly (1):
- FURIN (furin, paired basic amino acid cleaving enzyme): involved in, IEA

Further genes annotated to more specific terms (76):
A0A287A0G8, PC, CHMP1A, DPP4, A0A8W4FB38, MYH9, VPS4B, CHMP2A, A0A8W4FA32, TPCN2, A0A5G2R239, TBC1D20, VPS37B, A0A5G2QDL5, ZNF502, AVP, SIGLEC1, CHMP6, ITGAV, ZNF639, ILF3, RAB43, CHMP2B, LRRC15, AGTR1,
MVB12A, APOE, TPCN1, NECTIN3, HYAL2, LRP4, EPS15, AXL, NPC1, SMPD1, F8S326, HAVCR1, NECTIN4, A0A5G2QZ57, SLAMF1, KPNA2, NRP1, ACE2, CLDN9, LOC110256649, CAV2, VPS4A, GAS6, VCP, MVB12B,
VLDLR, SLC20A2, CHMP4A, CD4, PLSCR1, CHMP5, BICD1, PVR, GRK2, USP6NL, LRSAM1, TMPRSS2, ICAM1, PIKFYVE, GPR15, CD81, XPR1, NECTIN1, CTSL, PHB1, CLEC5A, TYRO3, ITGB3, PCBP1, AVPR1B,
CLDN1

GO term: viral life cycle
A set of processes which all viruses follow to ensure survival; includes attachment and entry of the virus particle, decoding of genome information, translation of viral mRNA by host ribosomes, genome replication, and assembly and release of viral particles containing the genome.
Identifier: GO:0019058
Parent terms: is a viral process
Child terms with annotated genes: virion attachment to host cell (5); virion assembly (26); virus maturation (2); viral release from host cell (12); viral genome replication (4); symbiont entry into host cell (43); intracellular transport of virus (1)
